Organism: Homo sapiens
Source: Harmonizome dataset DISEASES Text-mining Gene-Disease Association Evidence Scores
Set type: disease
Association: gene-disease associations from automated text-mining of biomedical literature
Measurement: association by text-mining

Genes (17):
BTD HLCS PC PCCB ABHD14A HMGCL CEL HADH NDP GAN OGDH IVD TPH1 FABP3 SCN1A ATP7A DCPS

Set: biotinidase deficiency
A multiple carboxylase deficiency that involves a deficiency in biotinidase. (Human Disease Ontology, DOID_856)
